inositol 1,3,4,5 tetrakisphosphate binding
Homo sapiens, Gene Ontology annotations

Binding to inositol 1,3,4,5 tetrakisphosphate.

Identifier: GO:0043533
Synonyms: InsP4 binding; IP4 binding
Parent terms: is a anion binding; is a alcohol binding
Aspect: molecular function
Evidence codes: IBA biological aspect of ancestor; IDA direct assay; IEA electronic annotation; ISS sequence or structural similarity; TAS traceable author statement

Genes annotated directly (5):
- ASTN2 (astrotactin 2): enables, IDA; IBA
- ITPR3 (inositol 1,4,5-trisphosphate receptor type 3): enables, ISS
- ADAP1 (ArfGAP with dual PH domains 1): enables, TAS PMID:12018390; IEA
- ADAP2 (ArfGAP with dual PH domains 2): enables, IDA PMID:14690521; IEA
- SYT2 (synaptotagmin 2): enables, ISS
